SU11652
Homo sapiens, DSigDB

Evidence: kinase inhibitor profiling, RBC panel

Targets (45):
- ALK (ALK receptor tyrosine kinase): 3.45% of control activity at 0.5uM
- CAMK2A (calcium/calmodulin dependent protein kinase II alpha): 3.6% of control activity at 0.5uM
- CAMK2D (calcium/calmodulin dependent protein kinase II delta): 7.25% of control activity at 0.5uM
- CAMK2G (calcium/calmodulin dependent protein kinase II gamma): 8.13% of control activity at 0.5uM
- CHEK2 (checkpoint kinase 2): 6.42% of control activity at 0.5uM
- CSF1R (colony stimulating factor 1 receptor): 7.41% of control activity at 0.5uM
- FGFR3 (fibroblast growth factor receptor 3): 12.34% of control activity at 0.5uM
- FGR (FGR proto-oncogene, Src family tyrosine kinase): 11.48% of control activity at 0.5uM
- FLT3 (fms related receptor tyrosine kinase 3): 0.78% of control activity at 0.5uM
- FLT4 (fms related receptor tyrosine kinase 4): 12.1% of control activity at 0.5uM
- INSRR (insulin receptor related receptor): 4.33% of control activity at 0.5uM
- IRAK1 (interleukin 1 receptor associated kinase 1): 14.06% of control activity at 0.5uM
- KDR (kinase insert domain receptor): 13.76% of control activity at 0.5uM
- LCK (LCK proto-oncogene, Src family tyrosine kinase): 11.8% of control activity at 0.5uM
- LRRK2 (leucine rich repeat kinase 2): 1.44% of control activity at 0.5uM
- LTK (leukocyte receptor tyrosine kinase): 11.57% of control activity at 0.5uM
- LYN (LYN proto-oncogene, Src family tyrosine kinase): 6.34% of control activity at 0.5uM
- MAP3K7 (mitogen-activated protein kinase kinase kinase 7): 3.51% of control activity at 0.5uM
- MAP4K2 (mitogen-activated protein kinase kinase kinase kinase 2): 8.07% of control activity at 0.5uM
- MAP4K4 (mitogen-activated protein kinase kinase kinase kinase 4): 4.33% of control activity at 0.5uM
- MAP4K5 (mitogen-activated protein kinase kinase kinase kinase 5): 0.83% of control activity at 0.5uM
- MARK2 (microtubule affinity regulating kinase 2): 9.74% of control activity at 0.5uM
- MARK3 (microtubule affinity regulating kinase 3): 7.86% of control activity at 0.5uM
- MARK4 (microtubule affinity regulating kinase 4): 7.19% of control activity at 0.5uM
- MERTK (MER proto-oncogene, tyrosine kinase): 11.5% of control activity at 0.5uM
- MINK1 (misshapen like kinase 1): 4.4% of control activity at 0.5uM
- MYLK2 (myosin light chain kinase 2): 10.0% of control activity at 0.5uM
- NTRK1 (neurotrophic receptor tyrosine kinase 1): 8.73% of control activity at 0.5uM
- NTRK2 (neurotrophic receptor tyrosine kinase 2): 8.43% of control activity at 0.5uM
- NTRK3 (neurotrophic receptor tyrosine kinase 3): 1.87% of control activity at 0.5uM
- NUAK1 (NUAK family kinase 1): 2.06% of control activity at 0.5uM
- PDGFRB (platelet derived growth factor receptor beta): 9.28% of control activity at 0.5uM
- PHKG1 (phosphorylase kinase catalytic subunit gamma 1): 3.19% of control activity at 0.5uM
- PRKD1 (protein kinase D1): 11.25% of control activity at 0.5uM
- PRKD2 (protein kinase D2): 11.95% of control activity at 0.5uM
- PRKD3 (protein kinase D3): 8.04% of control activity at 0.5uM
- RET (ret proto-oncogene): 2.47% of control activity at 0.5uM
- RPS6KA1 (ribosomal protein S6 kinase A1): 13.06% of control activity at 0.5uM
- RPS6KA2 (ribosomal protein S6 kinase A2): 10.02% of control activity at 0.5uM
- RPS6KA6 (ribosomal protein S6 kinase A6): 10.47% of control activity at 0.5uM
- STK10 (serine/threonine kinase 10): 7.11% of control activity at 0.5uM
- STK4 (serine/threonine kinase 4): 2.98% of control activity at 0.5uM
- TSSK1B (testis specific serine kinase 1B): 8.45% of control activity at 0.5uM
- ULK1 (unc-51 like autophagy activating kinase 1): 13.58% of control activity at 0.5uM
- YES1 (YES proto-oncogene 1, Src family tyrosine kinase): 5.29% of control activity at 0.5uM
